Organism: Gallus gallus
Source: Gene Ontology annotations
Aspect: cellular component
Evidence codes: IEA electronic annotation

Genes annotated directly: located in, IEA (5):
LOC107051449, MSN, RAF1, CAPN2, MAPK3

Further genes annotated to more specific terms (1):
- RAB25 (RAB25, member RAS oncogene family)

GO term: pseudopodium
A temporary protrusion or retractile process of a cell, associated with flowing movements of the protoplasm, and serving for locomotion and feeding.
Identifier: GO:0031143
Synonyms: pseudopod; pseudopodial protrusion
Parent terms: is a plasma membrane bounded cell projection
Child terms with annotated genes: pseudopodium membrane (1)
